# Atg12-Atg5-Atg16 complex

Organism: Xenopus tropicalis
Source: Gene Ontology annotations
Aspect: cellular component
Evidence codes: IBA biological aspect of ancestor; IEA electronic annotation

A protein complex required for the expansion of the autophagosomal membrane. In budding yeast, this complex consists of Atg12p, Atg5p and Atg16p.

Genes annotated directly (3):
- atg12 (autophagy related 12): part of, IBA
- atg16l1 (autophagy related 16 like 1): part of, IEA; IBA
- atg5 (autophagy related 5): part of, IBA

Identifier: GO:0034274
Parent terms: is a transferase complex; part of cytoplasm
